Organism: Mus musculus
Source: Gene Ontology annotations
Aspect: biological process
Evidence codes: IBA biological aspect of ancestor; IDA direct assay; IEA electronic annotation; IGI genetic interaction; IMP mutant phenotype; ISO sequence orthology; ISS sequence or structural similarity

Genes annotated directly (36):
- 9630013A20Rik (RIKEN cDNA 9630013A20 gene): acts upstream of or within, IDA PMID:28041882
- Ascl1 (achaete-scute family bHLH transcription factor 1): acts upstream of or within, IMP (occurs in spinal cord; results in acquisition of features of oligodendrocyte) PMID:18287202
- Cadm4 (cell adhesion molecule 4): involved in, IMP PMID:39327467
- Cdk5 (cyclin dependent kinase 5): involved in, IEA; ISO
- Cnp (2',3'-cyclic nucleotide 3' phosphodiesterase): acts upstream of or within, IMP PMID:19139271 | involved in, IMP PMID:16103231; ISS; ISO
- Dusp10 (dual specificity phosphatase 10): acts upstream of or within, IMP PMID:19139271
- Eed (embryonic ectoderm development): acts upstream of or within, IMP PMID:28041882
- Erbb2 (erb-b2 receptor tyrosine kinase 2): acts upstream of or within, IMP PMID:19139271
- Exoc4 (exocyst complex component 4): involved in, ISO
- Gli3 (GLI-Kruppel family member GLI3): acts upstream of or within, IGI with Shh (occurs in spinal cord; results in acquisition of features of oligodendrocyte) PMID:15880651
- Grk2 (G protein-coupled receptor kinase 2): involved in, ISO
- Mios (meiosis regulator for oocyte development): involved in, IMP PMID:35022234
- Myrf (myelin regulatory factor): involved in, IMP PMID:22956843; IMP PMID:30249802
- Nfix (nuclear factor I/X): involved in, IMP PMID:29106906; IMP PMID:29437824
- Nkx2-1 (NK2 homeobox 1): acts upstream of or within, IGI with Shh (occurs in telencephalon; results in acquisition of features of oligodendrocyte) PMID:11171336; IGI with Shh (occurs in telencephalon; results in acquisition of features of oligodendrocyte) PMID:11493571
- Nkx6-1 (NK6 homeobox 1): acts upstream of or within, IGI with Nkx6-2 (occurs in future spinal cord; results in acquisition of features of oligodendrocyte) PMID:15629701
- Nkx6-2 (NK6 homeobox 2): acts upstream of or within, IGI with Nkx6-1 (occurs in neural tube; results in acquisition of features of oligodendrocyte) PMID:15629701
- Nlgn3 (neuroligin 3): acts upstream of or within, IMP PMID:19139271
- Nrg1 (neuregulin 1): acts upstream of or within, IMP PMID:11756753
- Ntrk2 (neurotrophic tyrosine kinase, receptor, type 2): involved in, IMP PMID:15372074
- Olig2: acts upstream of or within, IMP (occurs in cerebral cortex; results in acquisition of features of oligodendrocyte) PMID:16436615 | involved in, IEA; ISO
- Otx2 (orthodenticle homeobox 2): acts upstream of or within, IMP (occurs in telencephalon ventricular layer) PMID:26166575; IMP (occurs in ganglionic eminence) PMID:26166575
- Ptprj (protein tyrosine phosphatase receptor type J): acts upstream of or within, IMP PMID:19139271
- Ptprz1 (protein tyrosine phosphatase receptor type Z, polypeptide 1): involved in, IMP PMID:21969550; IBA; IEA
- Shh (sonic hedgehog signaling molecule): acts upstream of or within, IGI with Nkx2-1 (occurs in telencephalon; results in acquisition of features of oligodendrocyte) PMID:11171336; IGI with Nkx2-1 (occurs in telencephalon; results in acquisition of features of oligodendrocyte) PMID:11493571; IGI with Gli3 (occurs in spinal cord; results in acquisition of features of oligodendrocyte) PMID:15880651 | involved in, IBA
- Slc8a3 (solute carrier family 8 (sodium/calcium exchanger), member 3): involved in, IMP PMID:21959935
- Sox10 (SRY (sex determining region Y)-box 10): acts upstream of or within, IMP (occurs in spinal cord; results in acquisition of features of oligodendrocyte) PMID:16790476; IMP PMID:17084361 | involved in, IMP PMID:24204311; IMP PMID:27532821
- Sox5 (SRY (sex determining region Y)-box 5): acts upstream of or within, IMP PMID:17084361 | involved in, IEA
- Sox6 (SRY (sex determining region Y)-box 6): acts upstream of or within, IMP PMID:17084361 | involved in, IEA
- Sox8 (SRY (sex determining region Y)-box 8): acts upstream of or within, IMP PMID:17084361
- Sox9 (SRY (sex determining region Y)-box 9): acts upstream of or within, IMP PMID:17084361 | involved in, IBA
- Suz12 (SUZ12 polycomb repressive complex 2 subunit): acts upstream of or within, IMP PMID:28041882
- Tppp (tubulin polymerization promoting protein): involved in, IMP PMID:31522887
- Trpc4 (transient receptor potential cation channel, subfamily C, member 4): acts upstream of or within, IMP PMID:19139271
- Tspan2 (tetraspanin 2): acts upstream of or within, IMP PMID:19139271
- Vtn (vitronectin): involved in, IDA PMID:23155445

Genes annotated directly: involved in, IEA (7):
Bnip3 Bok Cdkn2c Csk Gpr17 Notch1 Sox13

Further genes annotated to more specific terms (46):
Abca2, B4galt5, B4galt6, Ccdc39, Cd9, Ckap5, Clu, Cntn1, Cntn2, Cntnap1, Cntnap2, Eif2b1, Eif2b2, Eif2b3, Eif2b4, Eif2b5, Enpp1, Ercc2, Fa2h, Fgfr3, Gpm6b, Gstp1, Hdac11, Hes5, Id2,
Id4, Kcnj10, Lpar1, Mag, Med12, Ncstn, Nkx2-2, Nsun5, Olig1, Pax6, Plp1, Pten, Smarca4, Sox11, Tcf7l2, Tenm4, Tgfb1, Tlr2, Ulk4, Wasf3, Zfp488

GO term: oligodendrocyte differentiation
The process in which a relatively unspecialized cell acquires the specialized features of an oligodendrocyte. An oligodendrocyte is a type of glial cell involved in myelinating the axons of neurons in the central nervous system.
Identifier: GO:0048709
Parent terms: is a glial cell differentiation; part of central nervous system development
Child terms with annotated genes: oligodendrocyte development (54); spinal cord oligodendrocyte cell differentiation (5); oligodendrocyte cell fate commitment (5)
